Gene list: 1q44 microdeletion syndrome ORPHA:238769
Species: Homo sapiens
Database: Enrichr library Orphanet Augmented 2021
Set type: genes associated with a disease
Resource: http://www.orphadata.org/

Genes (101):
SYNCRIP, NUCKS1, DNA2, U2SURP, DDX46, PAICS, CBX5, NUCLEOLIN, RBM12B, HELLS, XPO5, HNRNPA2B1, TICRR, ERCC6L, MCM4, TMPO, PHF6, FANCI, RIF1, TPR, HNRNPR, NUP160, KPNB1, DHX9, CIP2A,
PLK4, SUV39H2, CAPRIN1, NASP, PDS5A, BAZ1B, MED1, ARHGAP11A, ZGRF1, CPAP, SMC4, ATAD5, SET, BMS1, NCAPD3, NUP133, SUPT16H, CENPF, SMC2, CHD4, MTREX, CHML, QSER1, GMPS, HNRNPH1,
DHX15, RBMX, PRKDC, XPO1, ATAD2, MSH6, CDC7, CKAP5, TOPBP1, EIF3A, KNTC1, NSD2, LRPPRC, CPSF6, BCLAF1, DROSHA, POLQ, TCERG1, ICE1, KDM1A, RFC1, SMC1A, KIF11, ANAPC1, PPAT,
ILF3, HNRNPU, HNRNPA1, NOLC1, SRSF1, SFPQ, NAA15, NUP153, PARP1, UTP20, HEATR1, MATR3, NUP205, FUBP1, POLA1, MCM8, WDHD1, TOP2B, SMC3, SMARCC1, MSH2, XRCC5, PAXBP1, NUP155, INCENP,
SNRNP200
